UBAC2
Homo sapiens, miEAA, NPInter mature

microRNAs (45):
hsa-miR-1204, hsa-miR-1207-3p, hsa-miR-1245a, hsa-miR-1252-5p, hsa-miR-1253, hsa-miR-1289, hsa-miR-138-2-3p, hsa-miR-143-3p, hsa-miR-151a-3p, hsa-miR-153-3p, hsa-miR-15a-3p, hsa-miR-17-3p, hsa-miR-186-3p, hsa-miR-1909-3p, hsa-miR-194-3p, hsa-miR-198, hsa-miR-200b-3p, hsa-miR-200c-3p, hsa-miR-217-5p, hsa-miR-224-3p, hsa-miR-2276-3p, hsa-miR-3120-3p, hsa-miR-3143, hsa-miR-3185, hsa-miR-323a-3p,
hsa-miR-4257, hsa-miR-429, hsa-miR-500a-3p, hsa-miR-501-3p, hsa-miR-502-3p, hsa-miR-516b-3p, hsa-miR-518c-3p, hsa-miR-548b-3p, hsa-miR-548c-3p, hsa-miR-548d-3p, hsa-miR-548w, hsa-miR-559, hsa-miR-593-3p, hsa-miR-619-3p, hsa-miR-626, hsa-miR-759, hsa-miR-802, hsa-miR-936, hsa-miR-939-5p, hsa-miR-943
